actin filament polymerization (GO:0030041)
Drosophila melanogaster, FlyEnrichr library GO Biological Process GeneRIF

Set type: genes linked to the term through PubMed papers that mention both

Genes (19):
- Arp2 (Actin-related protein 2)
- Arp3 (Actin-related protein 3)
- Bin1 (Bicoid interacting protein 1)
- bsk (basket)
- cpa (capping protein alpha)
- cpb (capping protein beta)
- DAAM (Dishevelled Associated Activator of Morphogenesis)
- ena (enabled)
- ex (expanded)
- Fhos (Formin homology 2 domain containing)
- fz (frizzled)
- hpo (hippo)
- Rok (Rho kinase)
- sals (sarcomere length short)
- spg (sponge)
- Src64B (Src oncogene at 64B)
- step (steppke)
- tau (tau)
- Zyx (Zyxin)
